GO term: tRNA (cytidine(4)/adenine(4)-2'-O-ribose)-methyltransferase activity
Species: Dictyostelium discoideum
Database: Gene Ontology annotations
Description: Catalysis of the reaction: cytidine(4) in tRNA + S-adenosyl-L-methionine = 2'-O-methylcytidine(4) in tRNA + S-adenosyl-L-homocysteine + H+. Acts on  cytidine(4) on tRNAPro and tRNAGly(GCC), and on adenosine(4) in tRNAHis.
Identifier: GO:0140386
Parent terms: is a tRNA (adenine) methyltransferase activity; is a tRNA (cytidine) methyltransferase activity
Aspect: molecular function
Evidence codes: IEA electronic annotation

Genes annotated directly (1):
- DDB_G0293682 (hypothetical protein): enables, IEA
